Phenotype: Golgi distribution: increased
Species: Saccharomyces cerevisiae S288C
Database: Saccharomyces Genome Database phenotype annotations
Description: The localization and placement of the Golgi apparatus within a cell or between separating cells.

Genes whose perturbation gives this phenotype (2):
- HOG1 (mitogen-activated protein kinase HOG1): null, classical genetics PMID:22882253
- SNF1 (AMP-activated serine/threonine-protein kinase catalytic subunit SNF1): null, classical genetics PMID:22882253
